T(H2) cytokine production (TH2 produ)
Therapeutic Target Database, successful target



Drugs by highest clinical status
Approved: Suplatast tosilate (modulator)
